# CBLL1

Organism: Homo sapiens
Source: Harmonizome dataset NURSA Protein-Protein Interactions
Set type: interacting protein
Association: protein-protein associations by co-occurrence of proteins in complexes recovered using IP-MS
Measurement: protein complex by immuno-precipitation followed by mass spectrometry

Cbl proto-oncogene-like 1, E3 ubiquitin protein ligase. This gene encodes an E3 ubiquitin-ligase for the E-cadherin complex and mediates its ubiquitination, endocytosis, and degradation in the lysosomes. The encoded protein contains a RING-finger domain and is also thought to have a role in control of cell proliferation. A related pseudogene has been identified on chromosome X. Alternative splicing results in a non-coding transcript variant. [provided by RefSeq, Aug 2011] (NCBI Entrez Gene Database, 79872)

Genes (4):
VIRMA ZC3H13 WTAP SRPK1

Link: http://www.ncbi.nlm.nih.gov/gene/79872
